# L-alpha-amino acid transmembrane transport

Organism: Macaca mulatta
Source: Gene Ontology annotations
Aspect: biological process
Evidence codes: IEA electronic annotation

The directed movement of L-alpha-amino acid across a membrane by means of some agent such as a transporter or a pore.

Genes annotated directly: involved in, IEA (15):
CTNS, SLC22A2, SLC25A45, SLC38A10, SLC38A11, SLC38A8, SLC43A1, SLC43A2, SLC47A1, SLC7A10, SLC7A13, SLC7A6, SLC7A7, SLC7A8, SLC7A9

Further genes annotated to more specific terms (40):
- SLC15A4 (solute carrier family 15 member 4)
- SLC1A6 (solute carrier family 1 member 6)
- SLC17A7 (solute carrier family 17 member 7)
- SLC7A3 (solute carrier family 7 member 3)
- MFSD12 (major facilitator superfamily domain containing 12)
- TTYH3 (tweety family member 3)
- SLC3A1 (solute carrier family 3 member 1)
- SLC25A29 (solute carrier family 25 member 29)
- SLC1A3 (solute carrier family 1 member 3)
- SLC25A13 (solute carrier family 25 member 13)
- SLC25A18 (solute carrier family 25 member 18)
- SLC17A8 (solute carrier family 17 member 8)
- SLC66A1L (solute carrier family 66 member 1 like)
- SLC7A4 (solute carrier family 7 member 4)
- SLC25A15 (solute carrier family 25 member 15)
- TMEM44 (transmembrane protein 44)
- SLC7A5 (solute carrier family 7 member 5)
- SLC6A20 (solute carrier family 6 member 20)
- TTYH1 (tweety family member 1)
- SLC38A1 (solute carrier family 38 member 1)
- SLC1A2 (solute carrier family 1 member 2)
- SLC38A5 (solute carrier family 38 member 5)
- SLC7A2 (solute carrier family 7 member 2)
- SLC7A11 (solute carrier family 7 member 11)
- SLC7A1 (solute carrier family 7 member 1)
- SLC38A4 (solute carrier family 38 member 4)
- CLN3 (CLN3 lysosomal/endosomal transmembrane protein, battenin)
- SLC25A22 (solute carrier family 25 member 22)
- SLC3A2 (solute carrier family 3 member 2)
- SLC1A7 (solute carrier family 1 member 7)
- SLC38A3 (solute carrier family 38 member 3)
- SLC25A12 (solute carrier family 25 member 12)
- TTYH2 (tweety family member 2)
- SLC1A5 (solute carrier family 1 member 5)
- SLC1A1 (solute carrier family 1 member 1)
- SLC25A2 (solute carrier family 25 member 2)
- SLC66A1 (solute carrier family 66 member 1)
- SLC1A4 (solute carrier family 1 member 4)
- SLC38A9 (solute carrier family 38 member 9)
- SLC17A6 (solute carrier family 17 member 6)

Identifier: GO:1902475
Parent terms: is a amino acid transmembrane transport; is a L-amino acid transport; is a carboxylic acid transmembrane transport
Child terms with annotated genes: L-glutamate transmembrane transport (19); L-aspartate transmembrane transport (10); L-histidine transmembrane transport (6); L-kynurenine transmembrane transport (1); L-ornithine transmembrane transport (6); L-lysine transmembrane transport (8); L-cysteine transmembrane transport (2); L-valine transmembrane transport (1); L-leucine import across plasma membrane (4); L-glutamine import across plasma membrane (2); L-serine import across plasma membrane (1); L-arginine transmembrane transport (16); L-proline transmembrane transport (1); L-tryptophan transmembrane transport (1); L-alanine transmembrane transport (5)
